Breast - Mammary Tissue Female 30-39
Homo sapiens, Enrichr library GTEx Tissues V8 2023

Set type: genes expressed above or below average in a tissue or tissue sample
Resource: https://gtexportal.org/home/

Up-regulated or higher (86):
- ADGRD2 (adhesion G protein-coupled receptor D2)
- ADIPOQ (adiponectin, C1Q and collagen domain containing)
- AGPAT2 (1-acylglycerol-3-phosphate O-acyltransferase 2)
- AIFM2 (AIF family member 2, ferroptosis suppressor)
- ALX4 (ALX homeobox 4)
- APOL4 (apolipoprotein L4)
- AQP7 (aquaporin 7)
- ATP13A5 (ATPase 13A5)
- BTN1A1 (butyrophilin subfamily 1 member A1)
- CAPN6 (calpain 6)
- CCL28 (C-C motif chemokine ligand 28)
- CIDEA (cell death inducing DFFA like effector a)
- CIDEC (cell death inducing DFFA like effector c)
- CLDN8 (claudin 8)
- CLPSL2 (colipase like 2)
- CMTM7 (CKLF like MARVEL transmembrane domain containing 7)
- CRACR2B (calcium release activated channel regulator 2B)
- CSN1S1 (casein alpha s1)
- CX3CL1 (C-X3-C motif chemokine ligand 1)
- ECHDC3 (enoyl-CoA hydratase domain containing 3)
- EGFLAM (EGF like, fibronectin type III and laminin G domains)
- ELF5 (E74 like ETS transcription factor 5)
- ESYT1 (extended synaptotagmin 1)
- ETV3L (ETS variant transcription factor 3 like)
- FABP4 (fatty acid binding protein 4)
- FAH (fumarylacetoacetate hydrolase)
- GABRP (gamma-aminobutyric acid type A receptor subunit pi)
- GSC (goosecoid homeobox)
- GYG2 (glycogenin 2)
- HCAR1 (hydroxycarboxylic acid receptor 1)
- HEBP2 (heme binding protein 2)
- IGF1 (insulin like growth factor 1)
- IL17RD (interleukin 17 receptor D)
- IL22RA2 (interleukin 22 receptor subunit alpha 2)
- IRX1 (iroquois homeobox 1)
- IRX2 (iroquois homeobox 2)
- IRX5 (iroquois homeobox 5)
- KIT (KIT proto-oncogene, receptor tyrosine kinase)
- LAMC2 (laminin subunit gamma 2)
- LGALS12 (galectin 12)
- LIPE (lipase E, hormone sensitive type)
- LMX1B (LIM homeobox transcription factor 1 beta)
- LTF (lactotransferrin)
- MAP1LC3C (microtubule associated protein 1 light chain 3 gamma)
- MYEOV (myeloma overexpressed)
- NFIB (nuclear factor I B)
- NMB (neuromedin B)
- OBP2B (odorant binding protein 2B)
- ORMDL3 (ORMDL sphingolipid biosynthesis regulator 3)
- OXTR (oxytocin receptor)
- PDGFRL (platelet derived growth factor receptor like)
- PEMT (phosphatidylethanolamine N-methyltransferase)
- PEX11A (peroxisomal biogenesis factor 11 alpha)
- PLEKHS1 (pleckstrin homology domain containing S1)
- PLIN1 (perilipin 1)
- PLXDC1 (plexin domain containing 1)
- PLXNA4 (plexin A4)
- PNPLA2 (patatin like domain 2, triacylglycerol lipase)
- PROM1 (prominin 1)
- PTH2R (parathyroid hormone 2 receptor)
- PTHLH (parathyroid hormone like hormone)
- RAMP2 (receptor activity modifying protein 2)
- RDH5 (retinol dehydrogenase 5)
- RPL34 (ribosomal protein L34)
- RPL39 (ribosomal protein L39)
- RPL9 (ribosomal protein L9)
- RPLP2 (ribosomal protein lateral stalk subunit P2)
- SCRN2 (secernin 2)
- SCUBE2 (signal peptide, CUB domain and EGF like domain containing 2)
- SERPINF1 (serpin family F member 1)
- SFRP1 (secreted frizzled related protein 1)
- SLC19A3 (solute carrier family 19 member 3)
- SLC28A3 (solute carrier family 28 member 3)
- SLC5A6 (solute carrier family 5 member 6)
- STAC2 (SH3 and cysteine rich domain 2)
- STAT5A (signal transducer and activator of transcription 5A)
- TANK (TRAF family member associated NFKB activator)
- TFAP2B (transcription factor AP-2 beta)
- TFAP2C (transcription factor AP-2 gamma)
- TIGD2 (tigger transposable element derived 2)
- TIMP4 (TIMP metallopeptidase inhibitor 4)
- TMEM132C (transmembrane protein 132C)
- TNN (tenascin N)
- TRPS1 (transcriptional repressor GATA binding 1)
- VGLL1 (vestigial like family member 1)
- VTCN1 (V-set domain containing T cell activation inhibitor 1)
